KANK4 (Homo sapiens): relations recorded in curated interaction databases

KANK4 interacts with CSK (IntAct/BioGRID) [PMID 32296183]; CUL5 (IntAct/BioGRID) [PMID 32296183]; HAT1 (IntAct/BioGRID) [PMID 32296183]; HOMER3 (IntAct/BioGRID) [PMID 32296183]; MYLIP (IntAct/BioGRID) [PMID 32296183]; NOL8 (BioGRID) [PMID 33961781]; OSCP1 (IntAct/BioGRID) [PMID 28514442, 33961781]; PDCD2L (IntAct/BioGRID) [PMID 28514442, 33961781]; PKM (IntAct) [PMID 24606918]; TLN1 (IntAct/BioGRID) [PMID 28514442, 33961781]; TLN2 (IntAct/BioGRID) [PMID 28514442, 33961781]; TRAPPC1 (IntAct/BioGRID) [PMID 28514442, 33961781]; TRAPPC10 (IntAct/BioGRID) [PMID 28514442, 33961781]; TRAPPC14 (IntAct/BioGRID) [PMID 28514442, 33961781]; TRAPPC2 (IntAct/BioGRID) [PMID 28514442, 33961781]; TRAPPC2B (IntAct/BioGRID) [PMID 28514442, 33961781]; TRAPPC3 (IntAct/BioGRID) [PMID 28514442, 33961781]; TRAPPC4 (IntAct/BioGRID) [PMID 28514442, 33961781]; TRAPPC5 (IntAct/BioGRID) [PMID 28514442, 33961781]; TRAPPC6A (IntAct/BioGRID) [PMID 32296183]; TRAPPC9 (IntAct/BioGRID) [PMID 28514442, 33961781]; TRIM11 (IntAct/BioGRID) [PMID 28514442, 33961781]; VIRMA (BioGRID) [PMID 29507755].